# positive regulation of pyloric antrum smooth muscle contraction

Organism: Rattus norvegicus
Source: Gene Ontology annotations
Aspect: biological process
Evidence codes: IMP mutant phenotype

Any process that increases the frequency, rate or extent of any pyloric antrum smooth muscle contraction.

Genes annotated directly (1):
- Kit (KIT proto-oncogene receptor tyrosine kinase): involved in, IMP PMID:9832052

Identifier: GO:0120072
Parent terms: is a regulation of pyloric antrum smooth muscle contraction; is a positive regulation of gastro-intestinal system smooth muscle contraction
Regulates: positively regulates pyloric antrum smooth muscle contraction
